Postaxial polydactyly-anterior pituitary anomalies-facial dysmorphism syndrome
Homo sapiens, Orphanet rare diseases and associated genes

Postaxial polydactyly-anterior pituitary anomalies-facial dysmorphism syndrome is a rare, genetic developmental defect during embryogenesis disorder characterized primarily by congenital hypopituitarism and/or postaxial polydactyly. It can be associated with short stature, delayed bone age, hypogonadotropic hypogonadism, and/or midline facial defects (e.g. hypotelorism, mild midface hypoplasia, flat nasal bridge, and cleft lip and/or palate). Hypoplastic anterior pituitary and ectopic posterior pituitary lobe are frequent findings on MRI examination.

Identifier: ORPHA:420584
Parent terms: is a Syndrome with limb duplication, polydactyly, syndactyly, and/or hyperphalangy; is a Disease associated with non-acquired combined pituitary hormone deficiency

Associated genes (1):
- GLI2 (GLI family zinc finger 2): disease-causing germline mutation(s) (loss of function), PMID:24744436
